microRNA: hsa-miR-124-3p (part 1 of 3)
Species: Homo sapiens
Database: DIANA-TarBase v9

Targets supported by AGO-IP (59):
- ACTR6 (actin related protein 6)
- ARF4 (ARF GTPase 4)
- BLOC1S4 (biogenesis of lysosomal organelles complex 1 subunit 4)
- C1orf50 (chromosome 1 open reading frame 50)
- CALCB (calcitonin related polypeptide beta)
- CCDC167 (coiled-coil domain containing 167)
- COQ5 (coenzyme Q5, methyltransferase)
- CPT2 (carnitine palmitoyltransferase 2)
- CRYZL1 (crystallin zeta like 1)
- CYREN (cell cycle regulator of NHEJ)
- DCUN1D4 (defective in cullin neddylation 1 domain containing 4)
- DPY30 (dpy-30 histone methyltransferase complex regulatory subunit)
- ESX1 (ESX homeobox 1)
- F12 (coagulation factor XII)
- FANCL (FA complementation group L)
- GNAI1 (G protein subunit alpha i1)
- GSTO2 (glutathione S-transferase omega 2)
- HOXB13 (homeobox B13)
- LAGE3 (L antigen family member 3)
- LDHC (lactate dehydrogenase C)
- LGALS1 (galectin 1)
- LGMN (legumain)
- LRRC26 (leucine rich repeat containing 26)
- LYRM9 (LYR motif containing 9)
- MAPKAPK5-AS1 (MAPKAPK5 antisense RNA 1)
- MED31 (mediator complex subunit 31)
- METTL5 (methyltransferase 5, N6-adenosine)
- MMADHC (metabolism of cobalamin associated D)
- MT1G (metallothionein 1G)
- MT2A (metallothionein 2A)
- NBPF12 (NBPF member 12)
- NME7 (NME/NM23 family member 7)
- NOTCH2NLA (notch 2 N-terminal like A)
- NUDT13 (nudix hydrolase 13)
- NUDT18 (nudix hydrolase 18)
- PCMTD2 (protein-L-isoaspartate (D-aspartate) O-methyltransferase domain containing 2)
- PKIB (cAMP-dependent protein kinase inhibitor beta)
- PLAAT3 (phospholipase A and acyltransferase 3)
- PPFIBP2 (PPFIB scaffold protein 2)
- PPP1R3D (protein phosphatase 1 regulatory subunit 3D)
- PRKAR1A (protein kinase cAMP-dependent type I regulatory subunit alpha)
- PSMC5 (proteasome 26S subunit, ATPase 5)
- PTTG2 (pituitary tumor-transforming 2)
- RSU1 (Ras suppressor protein 1)
- SATB1 (SATB homeobox 1)
- SCRN2 (secernin 2)
- SERINC3 (serine incorporator 3)
- SHISA2 (shisa family member 2)
- SINHCAF (SIN3-HDAC complex associated factor)
- SIRT4 (sirtuin 4)
- SLC33A2 (solute carrier family 33 member 2)
- SYVN1 (synoviolin 1)
- TMEM14B (transmembrane protein 14B)
- TMEM171 (transmembrane protein 171)
- TMEM254 (transmembrane protein 254)
- TUBA3C (tubulin alpha 3c)
- UBE2D4 (ubiquitin conjugating enzyme E2 D4)
- ZNF2 (zinc finger protein 2)
- ZNF552 (zinc finger protein 552)

Targets supported by AGO-IP, HITS-CLIP (33):
ADGRL2, ANAPC13, ANO10, CNFN, CSTF1, DTNA, HOXA13, LEMD3, LRRC28, LRRC40, MARVELD1, MED18, MID1, MID2, MOSPD1, MRTFB, MUL1, NCOA4, PACRG, PCMT1, PGAP1, PIP4K2C, RMDN1, SDR39U1, SNX11,
SWSAP1, TENT2, TMEM108, TNFRSF19, TUBA8, UBE2N, ZMYM6, ZNF436

Targets supported by AGO-IP, HITS-CLIP, Luciferase Reporter Assay, Microarrays (1):
- SMYD3 (SET and MYND domain containing 3)

Targets supported by AGO-IP, HITS-CLIP, Luciferase Reporter Assay, Microarrays, PAR-CLIP, RNA-Seq (1):
- IQGAP1 (IQ motif containing GTPase activating protein 1)

Targets supported by AGO-IP, HITS-CLIP, Luciferase Reporter Assay, Microarrays, PAR-CLIP, RNA-Seq, Western Blot, pSILAC (1):
VIM

Targets supported by AGO-IP, HITS-CLIP, Microarrays (39):
STYX, E2F6, EVI5, LRRC42, KATNA1, ZBED3, SLC18B1, WDR5, PLPBP, RSAD1, SNX10, SLC31A2, CMTM6, IGDCC4, UMPS, RNFT1, UBE2R2, MAT2A, UTP18, LPCAT3, F11R, SLC25A16, CPNE3, DGAT2, VPS4B,
CMC2, PDE3B, RNF135, TMEM128, PPAT, SHLD2, MTMR6, RFFL, SPOPL, TGDS, MAPK1IP1L, DNAAF5, SLC35B1, OTUD6B

Targets supported by AGO-IP, HITS-CLIP, Microarrays, Other (5):
- MTHFSD (methenyltetrahydrofolate synthetase domain containing)
- SNAI2 (snail family transcriptional repressor 2)
- SRSF6 (serine and arginine rich splicing factor 6)
- TLCD3A (TLC domain containing 3A)
- VPS37C (VPS37C subunit of ESCRT-I)

Targets supported by AGO-IP, HITS-CLIP, Microarrays, Other, PAR-CLIP (3):
MAP3K21, TOMM34, ZFP36L2

Targets supported by AGO-IP, HITS-CLIP, Microarrays, Other, PAR-CLIP, RNA-Seq (4):
CERS2 IFRD2 STARD4 TMEM109

Targets supported by AGO-IP, HITS-CLIP, Microarrays, Other, PAR-CLIP, RNA-Seq, pSILAC (1):
- STOM (stomatin)

Targets supported by AGO-IP, HITS-CLIP, Microarrays, Other, PAR-CLIP, RNA-Seq, qPCR (2):
- CD164 (CD164 molecule)
- VAMP3 (vesicle associated membrane protein 3)

Targets supported by AGO-IP, HITS-CLIP, Microarrays, Other, RNA-Seq (12):
C4orf46, STX10, LRRC1, POC1B, ERAL1, SLC35A4, TMEM134, CEBPA, SLC17A5, SLC15A4, PTTG1IP, MAPK14

Targets supported by AGO-IP, HITS-CLIP, Microarrays, Other, RNA-Seq, pSILAC (1):
- PPIF (peptidylprolyl isomerase F)

Targets supported by AGO-IP, HITS-CLIP, Microarrays, Other, RNA-Seq, qPCR (1):
- SERP1 (stress associated endoplasmic reticulum protein 1)

Targets supported by AGO-IP, HITS-CLIP, Microarrays, PAR-CLIP (9):
TM9SF3, GNAI3, ZNHIT6, LCLAT1, CNIH1, CHSY1, GNA13, SLC25A36, CARNMT1

Targets supported by AGO-IP, HITS-CLIP, Microarrays, PAR-CLIP, RNA-Seq (15):
ARPP19, CALU, CRTC3, GCLM, HTATIP2, LAPTM4A, LIPA, NFIA, PNP, PTPN12, RAB31, SGK1, SYPL1, TIMM17A, TXNRD1

Targets supported by AGO-IP, HITS-CLIP, Microarrays, PAR-CLIP, RNA-Seq, pSILAC (1):
ANXA5

Targets supported by AGO-IP, HITS-CLIP, Microarrays, PAR-CLIP, pSILAC (1):
CHRAC1

Targets supported by AGO-IP, HITS-CLIP, Microarrays, RNA-Seq (35):
ANXA7, APEX2, ASCC3, B3GNT2, CDKN3, CSTF3, DNAJC1, ECI2, FAM171A1, FCHO2, FTSJ1, GAR1, HADH, ITPRID2, KANK1, LAMP2, MCUR1, MDK, OGFOD3, OSTC, PGM2, QSOX1, RBMS1, SLC26A2, SLC29A1,
SNX16, STK26, STX2, TMED1, TMEM263, TNFRSF21, TRIP11, ZCCHC24, ZMPSTE24, ZWINT

Targets supported by AGO-IP, HITS-CLIP, Microarrays, RNA-Seq, pSILAC (2):
HADHA, NRAS

Targets supported by AGO-IP, HITS-CLIP, Microarrays, RNA-Seq, qPCR (2):
- ACAA2 (acetyl-CoA acyltransferase 2)
- MAGT1 (magnesium transporter 1)

Targets supported by AGO-IP, HITS-CLIP, Microarrays, pSILAC (3):
GRSF1, ILF2, RHOC

Targets supported by AGO-IP, HITS-CLIP, Other (2):
INSM1, SH3BGRL2

Targets supported by AGO-IP, HITS-CLIP, Other, RNA-Seq (1):
TRIM45

Targets supported by AGO-IP, HITS-CLIP, PAR-CLIP (11):
- SMARCAD1 (SNF2 related chromatin remodeling ATPase with DExD box 1)
- MRPL20 (mitochondrial ribosomal protein L20)
- MMD (monocyte to macrophage differentiation associated)
- ZBTB11 (zinc finger and BTB domain containing 11)
- LINS1 (lines homolog 1)
- CREBRF (CREB3 regulatory factor)
- TM7SF3 (transmembrane 7 superfamily member 3)
- BEX3 (brain expressed X-linked 3)
- RNF139 (ring finger protein 139)
- MRI1 (methylthioribose-1-phosphate isomerase 1)
- SGPP1 (sphingosine-1-phosphate phosphatase 1)

Targets supported by AGO-IP, HITS-CLIP, PAR-CLIP, RNA-Seq (1):
TOB1

Targets supported by AGO-IP, HITS-CLIP, RNA-Seq (5):
- B2M (beta-2-microglobulin)
- FAM162A (family with sequence similarity 162 member A)
- FHL1 (four and a half LIM domains 1)
- SERPINE2 (serpin family E member 2)
- WARS1 (tryptophanyl-tRNA synthetase 1)

Targets supported by AGO-IP, Luciferase Reporter Assay, Microarrays, Other, PAR-CLIP, RNA-Seq (1):
CTDSP1

Targets supported by AGO-IP, Luciferase Reporter Assay, Microarrays, RNA-Seq (1):
ITGB1

Targets supported by AGO-IP, Microarrays (39):
PUS3, CTDSP2, B4GALT5, AKR7A3, TM9SF1, MSRB1, HOXD1, LNX2, TMEM41A, AHRR, VAMP8, GNA12, NEK3, RYK, POC1A, MORC4, TPST1, ELF4, BMP6, BLOC1S6, FASTKD5, PREB, FAM117A, TCTA, C2orf15,
PAPSS1, LSM2, TXNDC17, CMTM8, TIMP1, CCDC121, VKORC1, NAE1, ATG4A, SMPDL3A, IQCK, TMEM69, TMEM45A, DLEU1

Targets supported by AGO-IP, Microarrays, Other (5):
- ACP6 (acid phosphatase 6, lysophosphatidic)
- RRAS (RAS related)
- SLC25A30 (solute carrier family 25 member 30)
- SYNGR2 (synaptogyrin 2)
- TWIST2 (twist family bHLH transcription factor 2)

Targets supported by AGO-IP, Microarrays, Other, PAR-CLIP, RNA-Seq (3):
LITAF, RAB34, TRIB3

Targets supported by AGO-IP, Microarrays, Other, RNA-Seq (8):
GTPBP8, SDF2L1, AAMDC, WIPF1, INO80C, ELOVL1, CHST14, NME4

Targets supported by AGO-IP, Microarrays, Other, RNA-Seq, pSILAC (1):
HADHB

Targets supported by AGO-IP, Microarrays, PAR-CLIP (12):
CLDND1 ABHD5 DIPK2A PAQR3 PIM2 SLC50A1 PARP16 BACE2 DCTD DONSON CBFB QDPR

Targets supported by AGO-IP, Microarrays, PAR-CLIP, RNA-Seq (9):
C1orf198, DAG1, DDIAS, ICMT, MYADM, PABIR2, SCAMP2, THEM6, TMX3

Targets supported by AGO-IP, Microarrays, PAR-CLIP, RNA-Seq, pSILAC (1):
- FHL2 (four and a half LIM domains 2)

Targets supported by AGO-IP, Microarrays, PAR-CLIP, RNA-Seq, qPCR (1):
SURF4

Targets supported by AGO-IP, Microarrays, RNA-Seq (33):
- ABITRAM (actin binding transcription modulator)
- B4GALT1 (beta-1,4-galactosyltransferase 1)
- CD2AP (CD2 associated protein)
- CDCA7 (cell division cycle associated 7)
- CKS1B (CDC28 protein kinase regulatory subunit 1B)
- CMTM7 (CKLF like MARVEL transmembrane domain containing 7)
- CYB5A (cytochrome b5 type A)
- DUSP9 (dual specificity phosphatase 9)
- GAA (alpha glucosidase)
- GMDS (GDP-mannose 4,6-dehydratase)
- GNG10 (G protein subunit gamma 10)
- GPX8 (glutathione peroxidase 8 (putative))
- GSTK1 (glutathione S-transferase kappa 1)
- IFITM1 (interferon induced transmembrane protein 1)
- IFITM2 (interferon induced transmembrane protein 2)
- IFITM3 (interferon induced transmembrane protein 3)
- JPT2 (Jupiter microtubule associated homolog 2)
- LGALS3 (galectin 3)
- NID1 (nidogen 1)
- PHACTR2 (phosphatase and actin regulator 2)
- PLPP5 (phospholipid phosphatase 5)
- PTP4A1 (protein tyrosine phosphatase 4A1)
- RAD51AP1 (RAD51 associated protein 1)
- RBBP9 (RB binding protein 9, serine hydrolase)
- RIPK4 (receptor interacting serine/threonine kinase 4)
- RPS27L (ribosomal protein S27 like)
- SEH1L (SEH1 like nucleoporin)
- SLC25A39 (solute carrier family 25 member 39)
- SPRY1 (sprouty RTK signaling antagonist 1)
- TMEM161A (transmembrane protein 161A)
- TMEM179B (transmembrane protein 179B)
- TPP1 (tripeptidyl peptidase 1)
- TUBB6 (tubulin beta 6 class V)

Targets supported by AGO-IP, Microarrays, RNA-Seq, pSILAC (4):
- SMARCA2 (SWI/SNF related BAF chromatin remodeling complex subunit ATPase 2)
- CDCA7L (cell division cycle associated 7 like)
- HSD17B10 (hydroxysteroid 17-beta dehydrogenase 10)
- MED20 (mediator complex subunit 20)

Targets supported by AGO-IP, Microarrays, RNA-Seq, qPCR (1):
SUCLG2

Targets supported by AGO-IP, Microarrays, pSILAC (2):
NIP7 PARN

Targets supported by AGO-IP, Other (1):
- HSPB8 (heat shock protein family B (small) member 8)

Targets supported by AGO-IP, Other, PAR-CLIP (2):
SFT2D3 HOXD13

Targets supported by AGO-IP, PAR-CLIP (12):
- ZBTB35 (zinc finger and BTB domain containing 35)
- TMEM70 (transmembrane protein 70)
- DECR1 (2,4-dienoyl-CoA reductase 1)
- BLCAP (BLCAP apoptosis inducing factor)
- RASEF (RAS and EF-hand domain containing)
- ZNF280B (zinc finger protein 280B)
- NUP62 (nucleoporin 62)
- ZNF559 (zinc finger protein 559)
- DAB2 (DAB adaptor protein 2)
- ZNF622 (zinc finger protein 622)
- NXF1 (nuclear RNA export factor 1)
- DHDDS (dehydrodolichyl diphosphate synthase subunit)

Targets supported by AGO-IP, PAR-CLIP, RNA-Seq (2):
- PERP (p53 apoptosis effector related to PMP22)
- SPRED2 (sprouty related EVH1 domain containing 2)

Targets supported by AGO-IP, RNA-Seq (9):
AGTRAP, SELENOM, SRD5A3, NMU, SCOC, SFRP1, PDIA5, SLC16A2, AIMP2

Targets supported by Chimeric fragments, HITS-CLIP (1):
- IQGAP2 (IQ motif containing GTPase activating protein 2)

Targets supported by Chimeric fragments, HITS-CLIP, Luciferase Reporter Assay, Microarrays, PAR-CLIP, RNA-Seq, Western Blot, qPCR (1):
SLC16A1

Targets supported by Chimeric fragments, HITS-CLIP, PAR-CLIP (1):
- GTF2A1 (general transcription factor IIA subunit 1)

Targets supported by Chimeric fragments, PAR-CLIP (1):
- TXLNG (taxilin gamma)

Targets supported by Flow Cytometry, HITS-CLIP, Luciferase Reporter Assay, Microarrays, RNA-Seq, Western Blot, qPCR (1):
CD151

Targets supported by HITS-CLIP (2398):
NSD1, EIF4ENIF1, ITCH, WDSUB1, P2RY1, HTR2C, DORIP1, CEP41, ELF1, PLXNA4, RYR2, NPEPPS, CALY, PDPK1, HMGB1, AIFM1, ARNT2, HDAC4, OBSL1, RAB22A, GABRG2, FRY, IDH3G, CDK19, KBTBD7,
RTF1, SVOP, CD47, MBD2, GRAMD4, DNAAF9, CEP68, APEX1, TSPYL4, ENSG00000260836, PCDHGA10, SETD2, SPAG9, ZBTB37, ENSG00000255330, KCTD7, WDPCP, FBXL16, HSD17B11, GAPVD1, SHISA6, MLLT10, SCG5, SLC5A6, NISCH,
ANKRD44, FANCF, IRF2, HS3ST2, SV2B, ZNF275, AGRN, TEK, DENND1B, ZFAT, ATP2A2, FNDC10, PPFIA4, CMKLR1, GABRB2, TRIM23, GPM6A, JAGN1, WLS, LRCH2, HGSNAT, DUSP6, TTC3, PPP3CB, ARHGAP12,
HELZ, UPP1, BCR, THUMPD1, KIAA1549, PAX6, PCDHGB4, PRKACB, TIAM1, GSPT2, RC3H1, ROBO1, SAP30L, TRIM39, RBM26, ABCB1, MAST1, TSLIG3B, SNPH, CDS2, CSRNP3, LOC122526780, N4BP2L2, SCAI, TIAL1,
TLE4, SYT14, TMEM144, GULP1, CAND2, EID1, RER1, SLC2A6, GTF2B, C2CD3, FASN, CACNB4, ENSG00000256861, XPR1, BCORL1, HSPA12A, MCF2, ATG7, SEMA6C, HDLBP, UPF3B, NALCN, PARVB, SLC25A22, MIER1,
MAP7D2, KIZ, ARL4A, FHIP2A, MKNK2, MISO1, LPAR1, KITLG, TRAF3, MAIP1, TIA1, HGS, GLMN, TIGAR, MAU2, RIT1, TESPA1, DLD, NEGR1, ERMARD, HTR2A, PIP4K2A, KSR2, CDKL2, MTMR3,
RSPO3, ERCC4, ENSG00000284952, UNC13A, CTBS, PKHD1, GPRC5B, GNAZ, RAB3GAP2, ARSA, ARL1, ADIPOR1, PALS2, NRG3, PCDHGB6, PDE2A, CABIN1, ACER2, EMB, LRFN5, WBP11, SOCS5, FAM47E-STBD1, MAP2K1, STK25,
XPO7, POLR3K, LSM14A, INTS11, ACOT9, CNTNAP5, CISD1, SYBU, PNPLA6, PRP4K, CLIP1, FLRT3, ENSG00000289720, GBF1, HECW2, PABPC1L2A, TNIK, POLR1E, SGK3, CELF2, LRBA, MINAR1, PDGFRB, ENSG00000249967, RBM6,
AGAP1, REPS1, SNTG1, ELOVL6, TICAM2, FBXO45, TCTN2, CYP2R1, SPAST, ENSG00000285897, AMBRA1, CDS1, TM9SF2, ZNF697, ZNF652, TMEM132B, PMPCA, GABRG1, SNAP47, ATCAY, NCBP3, COL11A1, NDFIP2, ASPNAT, LRPPRC,
SLC7A4, LHX6, VAMP7, KCNA1, ABCA3, NAXE, CACNA1C, VARS1, USP46, SIN3A, PHF13, CPEB2, STK4, KDM2B, SKIC2, CXCR4, PMEPA1, TMPRSS5, TRAF6, UVRAG, NOMO1, LRRC59, GPR85, HSF2, FAM234B,
EEFSEC, HNRNPK, GPT2, RBM33, PIN1, NOVA2, POLH, SIK2, ZNF507, HEXIM1, ENSG00000273217, TTBK2, CACNA1E, MTHFD1, SNRNP70, AP1G1, DNAJC18, GUCY1A2, PEX11B, MTSS1, NFRKB, SPRY3, MED23, MAP4K3, NOS1AP,
INTS6L, VIRMA, SLC6A15, RAB3C, ACO1, ZNF804A, SNRNP200, CPNE4, FBXL13, GNL1, RAB12, TRPM6, LAMP5, THSD7B, HS6ST3, HNRNPUL2, TMEM59, HACE1, U2SURP, VAPA, H4C8, PCDHA12, ETV1, TMEM35A, EMC1,
CLMN, FIG4, ADAM22, RHBDD1, RNF4, TSLIG2, ASB1, SHISA8, SLC25A46, SCRN3, KCNH5, DHX29, KCNK5, SACM1L, ZC2HC1A, RBM18, RAP2B, UTP14C, CCDC85B, DUSP15, GRM5, PLCL1, EI24, KLHDC1, USP2,
DNAJA4, R3HDM1, POMT1, BTBD9, PRRC2B, WAC, CHD3, RGL2, NDUFAF4, SETD5, UBR3, FAAH, AKAP1, XKR4, ISY1-RAB43, ARFGEF1, BKGD, PINK1, EIF2AK3, NCAM1, ERBB4, GPR12, FBXO10, VTA1, FAXC,
RASA1, ARHGAP35, SREK1, AP3M2, LANCL3, MAGI1, TMEM167B, MAN1A2, BCDIN3D, SMAD7, GGT7, ITFG2, PREPL, ATRNL1, STAG1, RTTN, ZNF521, REEP1, SOCS7, ARHGAP11A-SCG5, SYNPR, PCDHGB7, SGIP1, SMC1A, LMO3,
MICU1, TSC1, AGBL4, PTPRO, IGSF11, CDKL5, RNGTT, MAGI2, GPD1, EIF2S3, WDFY2, PIP4K2B, CASC3, ENSG00000284057, ZNF569, RELCH, ELMOD1, SUPT5H, DPH1, BTF3L4, RNF152, SCYL3, STK24, VPS13C, CELF3,
CTU2, AFF2, DYNC1I2, SLC24A3, ENSG00000272897, ARFRP1, CHST10, USP9Y, SORCS3, C5orf24, KCNT1, SYNGR1, DNAJA2, P3H4, DNAJC7, LRWD1, ZBTB25, ZKSCAN3, FAM219A, ERMN, FBXO8, HLF, DGKZ, ENSG00000267228, MCMBP,
STK38, MICU2, DNAJB14, TTN, DPYSL3, BACE1, ERLEC1, NT5C3A, ARFGAP3, CX3CR1, ZNF134, SULT4A1, PAQR7, BDNF, SRGAP1, CPSF3, ELAC2, TCEAL4, SLC6A11, CIDEA, FBXO38, TRPC4, MTF1, TRIO, KIAA0408,
RAB3B, MACROH2A1, UNC13C, NLGN4X, PSMA1, CGRRF1, SH3BGRL3, SPTB, IMPA1, ARID1A, TEX10, KLF7, RING1, DERA, ARHGEF7, SYNJ2, NRDC, NTAQ1, MCRIP1, HMGXB3, LRRC49, MYRIP, HYDIN, COPRS, APBB1,
RALY, CYRIB, DTX4, SLC12A6, LRRC3B, MORF4L1, SYAP1, PML, UBOX5, XKR8, ARHGAP6, VPS33B, ITSN1, RAPGEF1, LTBP1, ZZEF1, LPAR4, MYH14, PSMD4, EXOC3, SETD3, CSMD2, TBC1D1, USP54, GPR158,
PROX1, MARK1, N4BP2L1, RALGPS1, HLA-DQB1, MGAT4A, TRIM41, GABARAP, ENSG00000288699, ENSG00000267699, SNTB2, IRF2BPL, SLCO1C1, NDUFA8, ENSG00000284820, CNPY4, KHSRP, ZNF449, SKI, FAM168A, JAK1, CASP9, TMED7-TICAM2, GEMIN2, DDX18,
SPHKAP, RABGAP1, WDTC1, ZNF428, AMFR, C5orf15, CDC5L, ALCAM, SMG8, CEMIP2, ZNF225, CDK14, FOCAD, PLCXD3, PFKL, HPS1, SMS, MYCN, TUBB2A, GALNT15, XXYLT1, DROSHA, KPNB1, AK1, UBLCP1,
CHD7, COG6, CNTNAP2, PRRG3, COPB1, TBC1D16, TXNDC11, MED4, P2RY14, ZW10, SYT16, SENP6, PXDN, SPOCK3, TRAP1, GAD1, MTA3, CSNK1A1, FNIP1, INSR, TMCO1, RUNX1T1, LCORL, FARSA, PTPN6,
DLG1, DDX20, PAXBP1, ANKHD1, MARCHF3, SUSD4, TRAPPC8, ANKRD33B, CAMK2G, BLTP2, DLX5, PHF2, BRAP, ST8SIA2, ZMYM3, ARHGEF12, PRUNE2, POC1B-GALNT4, TLK2, ALDH1L2, SYT6, YLPM1, MCF2L2, COPB2, GYS1,
CNOT10, SOX12, RPGR, EIF3H, TBC1D8B, GOLGA4, NLGN3, TBC1D30, RGMB, CAB39L, FGL2, SF3A3, EMG1, LDAH, UBA3, SLITRK6, MFAP3L, RPL4, PSEN1, MAPRE2, SLF2, TPMT, NDUFAF7, DAAM1, PSMA6,
NUP214, MUC3A, VTI1B, MYPOP, YTHDF2, TRANK1, MED17, BMPR2, CIT, FAM204A, TBP, SIAH3, TMOD2, CTNND2, REG1A, ZDHHC22, ABCA9, SRCIN1, ERG28, THUMPD3, WIPF3, SLC25A5, ZER1, GRN, ENSG00000271741,
TLE5, QTMAN, SLC9B2, HIPK1, ABCB6, MAP2K4, LOC127898563, TENM2, FBXO36, CNOT2, USP22, RBM39, ZNF667, ZBED6, FAM13B, MON1A, GGA1, PCYOX1, PI4K2A, KIAA1958, FNBP1L, PALM2AKAP2, STRBP, EML6, IBTK,
ATP11B, KAT7, PPP1R26, SSH2, PDE1C, YJEFN3, ACBD3, LATS1, CNOT6L, ABCA5, CPEB1, DDB1, KANSL1L, DIP2C, KCNC3, DHX30, PMS1, TAF4, FAM171B, SEMA4A, GOLGB1, OSGIN2, DDI2, TYW1, KDM5D,
CNTN5, RASGRF1, GPRASP3, GLP1R, PLXNB3, DCAKD, CHL1, FOXO3, MYEF2, YME1L1, DLGAP1, TMEM107, RAPGEFL1, SESTD1, ZSCAN31, ZFP69, APLP2, CNDP1, PPP6R3, ANKAR, ENSG00000284946, GPI, FUCA1, NF1, SGPP2,
SCN9A, EPG5, BRD7, KCNC2, AAK1, FBXO42, POLR3B, CLCN7, ZNF543, FGF14, NKAIN2, PRKAG2, JAK2, PPP1R2, ZNF277, LNPEP, PLCE1, TBCEL, ZBTB7C, CXCL12, ZNF784, CEP350, RNF138, BNIP1, HARS1,
G6PD, MLXIP, PDXK, HSDL1, EFNA5, VPS8, PDZD2, LIX1, DHRS13, IPO8, ENSG00000291240, TNKS, USP24, ME1, PCDHA9, MSI2, ENSG00000267618, ZNF880, LIMA1, STAU2, TFCP2, HDAC3, ZNF608, CADPS2, ELAPOR2,
ANKRD17, NT5C1A, MARF1, RSBN1, FNDC3A, FAM161B, MTX2, ATP2B1, YWHAB, KCND3, XPNPEP3, SCN1A, ENSG00000289758, HECW1, SREBF2, KCTD16, POLR3E, KBTBD2, MEMO1, RHOT2, ARHGAP10, BCL2L13, SETD1B, HSPA9, NOP9,
SRP54, CNTN3, PDCD6IP, SCMH1, PCDH1, SPTSSB, TPBG, GLCCI1, HSPA13, QARS1, ABCD1, PWWP2A, JAKMIP2, FKBP15, ZNF471, VPS29, CFH, DPH3, IDUA, TRAF4, EPHA5, DELE1, KLHL1, UBE2K, COA7,
MINDY1, CDK5RAP2, ATP6V0A1, CHD2, MAGEF1, XRN2, ANKS1A, FOXO4, SARDH, CNR1, KIF3A, NBR1, CELSR1, SLC6A1, SPRED1, ENSG00000261582, MIDN, IPCEF1, VPS13D, TMX2-CTNND1, SOSTDC1, DNAJC13, H2AJ, ALDH5A1, INTS6,
ZNF532, SHPRH, GABRB3, NDUFA9, VPS41, PRR36, LANCL2, NCK1, PTPRF, ITGB8, DDOST, FBXW7, ENSG00000288683, EPHA3, MYO9A, MAPK10, CALCOCO1, DIAPH1, SLC7A3, ENSG00000291314, DIP2B, AMER2, DPP6, SLC6A7, CD209,
ENSG00000270149, CHM, STUM, LRRTM4, RNF8, ENSG00000289503, MOB4, NUDT3, CDH18, FAM222B, EED, PTGR2, REEP5, CSNK1G1, C2CD5, SSTR4, TMEM62, TCERG1, GLI3, KIAA1755, ZNF236, PPP4C, NHS, ARHGAP20, XPO5,
HSPH1, CEND1, PLPPR4, MTREX, BEX4, PPFIA2, TMTC1, LIX1L, TRIM67, MPDZ, NFE2L1, RBBP6, ATP9B, RBP1, ELP1, ZNRF2, ALOX12B, NOCT, PANK4, GCC2, DOP1A, SEMA3E, TUSC1, VLDLR, ENSG00000261147,
TACC2, MAMLD1, CIC, FAM135B, FBXO41, CNOT1, CLN8, KLHL13, LAMB2, PLEKHA5, LPCAT2, ATP5F1A, ADAM32, LRP1, ALG8, SRPRA, CCDC91, UBXN1, UNC5C, SLC43A2, PARP2, ENSG00000268614, DOCK9, BCHE, LRRC32,
CALHM1, CLPX, SIPA1L2, MGRN1, CNDP2, LRRCC1, PRKAR1B, ZNF579, CHD5, ELAVL2, TMEM196, FUT9, KCNA4, ICA1L, CBL, PTPRA, HEPACAM, RSKR, DLC1, EPS15, MYO5A, TTC39B, ACOT7, BTAF1, SCRN1,
DMXL1, CACNA2D3, YEATS2, GRIN2A, MED24, CTR9, BPTF, MAP2, ENSG00000262304, HDX, CAMSAP2, NEB, TDRD3, ELP3, CADPS, NOTCH4, RNF103, UBE2G2, UBL3, OTUD7B, SLC16A9, GAL3ST4, ACP2, ZNF180, KIF21A,
PAK2, SPPL2C, KANSL3, RAPGEF5, JAM2, PLCH1, FKBP4, PSMD11, TSNAX-DISC1, KMT2B, GSPT1, ENSG00000288725, SLC25A42, PHF3, SLC11A2, VSTM2A, TNRC6C, SPTAN1, GTF2I, SLC22A15, MAD2L1BP, RIMS2, LGALS8, GAREM1, ATP1A2,
SPMIP4, ENSG00000285330, SLITRK3, TBC1D23, CCT6A, TGFBRAP1, CACNB1, LMBR1, MAP3K12, ITM2B, YTHDC2, UBE2QL1, USP13, MEAF6, CASK, UBA2, ZNF773, DOCK4, CRIM1, CRIPT, SLC4A8, ANKIB1, NACC1, ABCA2, SNX19,
MOG, PALS1, GLDN, DNAH6, PDK2, ZNF853, CELSR2, OTX1, EIF4E3, MADD, ABHD12, POMGNT1, PCLO, NIPAL2, ALDH7A1, PTGR3, BPGM, SEMA4D, ADH5, BIRC3, TET2, SETX, COPA, PBX3, TMEM106B,
PRRC2C, SEC23B, ISY1, MEF2A, GPR107, RASGRF2, ATP13A4, HSPA4, SLC1A2, HHIP, SCUBE1, DENND4A, ZFR, ASB3, ATG4C, RICTOR, AMER1, ANKRD12, SECISBP2L, IDH1, LTAP1, PNMA5, CLCN3, MARCHF5, SNCAIP,
MOSPD2, PRKD2, LONP1, MCU, CSTF2T, PCNX1, GPN1, CYSLTR2, FLNB, ODC1, NCDN, STX7, RBM14-RBM4, ENSG00000256500, MAP4, SNX2, SF3B1, CREG2, GLYR1, CLCN6, ENSG00000286001, ENSG00000272617, RPE, NELL1, LRRTM2,
ERP44, ARID2, ATXN7L1, AGO3, BRSK2, SLC38A11, LUC7L3, PLXDC2, CCDC89, WDR35, MED13L, SNX27, CNTN1, PSMB7, VXN, BCL2L2-PABPN1, RAB18, SDHA, GGCX, ANGPTL2, GABRA5, SSBP2, SETD1A, NDUFB4, TSPAN14,
FNBP1, RALGAPB, PEX5L, ABLIM1, ORC4, SLAIN1, CACNA1A, NDUFAB1, SLC12A5, ZBTB39, ENSG00000266086, SLITRK1, ZZZ3, MYO1D, ENSG00000258790, SLC16A14, GPATCH3, SAE1, ENSG00000203546, RPAIN, UBR5, GNAQ, ZDHHC5, SLCO5A1, LMTK3,
MBD1, USP53, COL6A1, ENSG00000283761, ABCA1, STXBP5, FGD1, UNC80, WNT5A, PLXNB1, ENSG00000287694, NDUFS1, PPP4R3A, ARK2C, WDR47, ZNF791, ENSG00000262526, ZBTB7A, PURB, RNF19A, PTPRD, NGLY1, MAST3, RTCA, CUL7,
MRPL44, COG7, GMCL2, BCAR3, ZBTB14, SH3GL3, ENSG00000256206, KIAA0232, DCX, CNPPD1, CADM4, TANC2, ALAD, COL8A1, MAPK7, MTCL2, HS6ST2, COMT, TDRD7, ARIH1, ARID4A, UBR4, RAB40B, KRT80, ACVR1C,
GIGYF1, ENSG00000288591, CLVS2, ESRRA, RAB6B, NEDD4L, RCBTB1, LRRTM3, SCN2A, ZDHHC2, TRAF7, MB21D2, SPAG1, TRMT61B, EFCAB13, ENSG00000258674, HGFAC, AMN1, GABRA1, GRM3, DNM1L, VPS11, NREP, BAHCC1, NELL2,
FAT3, ENSG00000290315, RAB3GAP1, KCNQ5, NCOA6, ZCCHC2, PTPN4, TMEFF1, SYT17, YIPF5, GJC1, NCOA1, ABCC9, USP20, SLIT2, CCSER2, HTATSF1, ING2, HLTF, NFATC2, NYNRIN, ABCC5, TACC1, FRMD4A, LRRC8B,
BRINP2, PSMD2, ENSG00000284461, SV2A, DNMT3A, KCNJ12, RALGDS, ZBTB44, RIN2, PAPOLG, PCDHA4, SCG2, PIP5K1A, CDC73, GAB1, KIAA1549L, MEGF10, SNW1, GRID1, ZFC3H1, EXOC6B, TMEM121B, FRRS1L, ZNF704, FAM117B,
CD53, CMTM5, EDRF1, RAB26, MPZL2, BBS2, PPP2R5C, LONRF3, MTOR, ENSG00000256646, ENSG00000285901, PNRC1, ZNF774, TSC22D2, CYLD, NFAT5, XIAP, ARPC5, CAPZA1, STMN2, HMGXB4, ZSWIM6, SLC44A5, PHC3, LRRK1,
MYH10, PPM1E, DPYSL5, RAF1, RNF112, AVL9, ERC2, PEX13, RTL5, NSD3, CLIP3, SLC16A3, API5, SMAD3, ZMAT1, IFT70B, CALM1, GABRA2, PPP1R9A, CTTNBP2, TMEM219, ZNF512, DHX8, WWP1, PARP8,
NALF2, GPAT4, LRRC4C, B4GALNT1, DDX24, SMARCD1, TMTC3, MTG2, RAB23, TBC1D15, ARMC8, HCN1, DGKE, SVIL, SLC16A12, ZNF280C, KIDINS220, PRICKLE1, BCKDHA, BEND6, SCYL2, WASHC5, RRAGC, DDX17, MDGA2,
INTU, NCAM2, RIMS3, ZNF510, NT5DC3, CPE, FZD6, BCKDHB, CRCP, OLA1, ATP2B3, TBR1, NCOR1, APBB3, SFXN1, APC, RORA, VPS39, RIC8B, ST6GALNAC3, SLC67A1, LRRC9, ACAT1, TIMM50, TCP11L1,
KIAA0586, NBEA, FAM241A, ZFYVE1, PRDX1, MRPL50, AHCYL2, TSPOAP1, CEP250, IMMT, RRAGB, ZNF207, VPS13A, GRIA4, PIGS, SLC8A2, GABRG3, CPNE2, TRIM33, TXNDC16, ATP6V1D, CBLN4, FXYD7, STK39, CEP70,
ENSG00000260272, RAB11FIP4, EEIG1, SEMA6A, ADAM10, SCCPDH, PITPNB, GID8, EML5, ATPAF1, CCL2, DGKB, KIF21B, PCSK1, SETMAR, PEPD, UPF2, MAP7D1, RPS6KB1, NUP205, CAPZB, CLIC2, PDZRN4, OSBPL6, DLAT,
PDS5B, MTO1, PSMD7, ENY2, ARRDC4, NARS1, SUPT16H, SRSF8, ENSG00000241489, TSEN15, MARS1, NEMF, GLS, ARID4B, RTL8C, ATN1, LMTK2, SIPA1L1, PRICKLE2, DPP8, ETF1, ISOC2, ST6GAL2, ISL1, RHOBTB1,
MSANTD3-TMEFF1, WDR48, PCID2, MFAP1, ITGB4, ANKRD28, THAP11, ARHGAP23, HK1, CHMP7, LSM8, CACHD1, PAN3, NWD2, SLMAP, VMA12, SYNRG, PANX1, FKBP8, RNFT2, ZYG11B, ARSK, KBTBD11-OT1, TIMP2, ST6GALNAC5,
LCP1, PHLPP2, MMAB, RABGEF1, RIF1, IL34, LMBRD2, PCDHAC2, KPNA1, FAM219B, LMLN, ZNHIT1, APBB2, FBXW8, TM7SF2, SYP, LRRN3, CEP164, MACROD2, ITGB1BP1, EPHA6, TMTC4, CPEB4, DENND5B, PSMC3,
DISP2, REPS2, PPM1D, ZMYM4, LRIG2, CSDE1, NRXN3, ENSG00000283321, ENSG00000290183, TTC21B, PRCP, TOPORS, MDN1, CREB1, PTPN21, ENSG00000285791, PDHX, TTR, DCAF8, ENSG00000288564, TP53BP1, OPRK1, PITPNM1, CHGB, PCDHGB3,
SEL1L3, RFX3, SLC15A2, ESD, SF3A1, ENSG00000285253, PHTF1, ZNF738, CRISPLD1, RBM5, PSMC2, TMOD1, THRA, TAPT1, IGSF9B, USP12, RETSAT, MRPL47, NCS1, SAMD12, PCDHGC4, KDM4A, EIF1B, GAB2, LONRF2,
RNASEL, CAMSAP3, SLC25A11, LYST, RB1CC1, CSNK2A1, IPO9, IQCJ-SCHIP1, KLC1, PCDHGA1, PNPT1, ACAP3, PTBP2, RIN3, TRIM68, ENSG00000289697, RANGAP1, RBM4, ACSL4, CCDC148, ZNF654, MAPK6, PRR3, IKBKB, PIK3IP1,
DEAF1, DCLK1, GAREM2, LINGO2, SRC, FKBP3, TRPC5, SEC31A, VASH1, OGA, TMEM185A, TF, THOC1, MARCKSL1, ALKBH1, KDM7A, SPG11, KPNA3, ECRG4, NICN1, PPIP5K1, TCP1, ZDHHC15, DMXL2, USP9X,
CERS5, MED12, UBR7, OR2M3, CBX5, SIAH1, PPP1R1B, SDHB, CNTNAP4, EPB41L3, GLOD4, CTNNA3, RDH11, BLTP1, KIF26B, ARHGEF9, ZRANB2, MMP24, ATP5F1B, TTC38, ARHGAP5, YY1, DIP2A, RAB4A, NOTCH1,
TAF1B, DST, CELF5, GRIN3A, ZCCHC3, CAMKK1, AKAP6, RYBP, APH1B, ATP8A1, PTPN1, EBF1, HECTD4, OAS2, IDS, KANSL1, PCDHGA12, UBP1, SEPHS1, CLIP2, ANGEL1, GRK4, BTBD10, UBXN4, PSMD13,
CMIP, BOP1, GDE1, TPPP, H2BC6, ENSG00000258466, ADAM23, KIF3B, TTLL11, ZEB2, RAPGEF4, XKR7, EYA2, CCNT1, LAMB1, LRRK2, TMEM178A, SH3RF1, TEAD2, SHC3, TAGLN3, RWDD2A, EIF2B4, INTS2, NOP56,
MYLK, ILDR2, DIABLO, TXNL1, UQCRB, SLC9A7, CLUH, QRICH1, CMAS, CORO2B, ENSG00000285827, BAX, VSTM4, ERO1A, PCDHGC5, ZSWIM8, VPS35L, LRCH3, KLHL20, COPG1, SLC7A14, NFASC, FAM120C, MBOAT2, ADGRB3,
RAP1A, LSM14B, DDX23, ENSG00000258864, NACAD, NOVA1, WDR19, HERC2, UTRN, ENC1, APBA2, GSK3B, TRIM9, ANKRD13C, PRKCB, SLC35A3, CDC42BPA, DZIP3, PELP1, WDFY3, KIF5A, UBE2O, WDR17, IRGQ, HMGN3,
BICRA, NEXMIF, BAMBI, ACLY, TRIM36, COX15, RGS7BP, CSNK1G3, PCDHGA4, SLC4A10, PPM1K, ZFYVE16, ZDHHC6, SMARCA1, PCDH19, ENSG00000285816, XPO1, SLITRK5, PLRG1, NMT2, OGFRL1, PCDHA13, RCAN2, SS18, CKAP5,
ZFYVE9, EPHA7, PAN2, CEP162, PWWP3B, KIAA1586, ZBTB21, SLC35A5, EIPR1, SPOCK2, PLP1, RAB33B, PCDHA2, WIF1, RAD51C, KDM5B, RBM22, MBD5, COLEC12, SUPV3L1, AGO4, TLR10, RNPC3, FSD1L, ADD2,
PAK5, HNRNPUL2-BSCL2, KCNJ4, RIMS1, WNK1, SLC45A1, SZT2, ZNF518B, COL21A1, MTURN, ASXL1, CASQ2, CDAN1, H2AZ2, ZNF263, UBA1, PDE4B, ODF2, STAMBPL1, NAGA, RNASEH1, PHKG2, PRXL2A, FOSL2, CCP110,
UGP2, PABPN1, ANKLE2, SOS1, CHTOP, PIK3C3, GALC, WARS2, TTC14, EFR3B, RENBP, ZKSCAN4, ALAS1, FAM91A1, SCHIP1, SLC2A12, TSNAX, TLCD5, CUL2, LSM11, MTA2, CHD9, SOX11, GALNT11, SALL1,
FKBP9, GDAP2, CCDC25, SEMA4F, WDR11, RPS10-NUDT3, WFS1, HBB, RXRA, SNAPC1, MECOM, ADD1, CHPT1, BACH2, MYO16, PCDHA11, SLC61A1, B3GNT7, MOCS3, SMARCC2, CAMK1D, STAM2, BAZ2B, NUMB, TLR4
